# MMV676584

Organism: Homo sapiens
Source: Probes & Drugs

Targets (5):
- NPC1 (NPC intracellular cholesterol transporter 1): biochemical pActivity 5.3
- RAB9A (RAB9A, member RAS oncogene family): biochemical pActivity 5.65
- RORC (RAR related orphan receptor C): biochemical pActivity 4.7
- SMN1 (survival of motor neuron 1, telomeric): biochemical pActivity 5.15
- TP53 (tumor protein p53): biochemical pActivity 5.05
